Gene list: NCI-H1648
Species: Homo sapiens
Database: Harmonizome dataset Klijn et al., Nat. Biotechnol., 2015 Cell Line Gene CNV Profiles
Description: disease: adenocarcinoma (lung primary) (Cell Line Ontology, CLO_0008006)
Set type: cell line
Association: gene-cell line associations by copy number variation of gene across cell lines
Measurement: copy number variation by microarray

High copy number (1590):
ANKRD55, IL6ST, FLJ31104, IL31RA, GZMA, GZMK, CDC20B, MFAP2, ATP13A2, PADI2, ARL15, LOC400743, PADI1, SDHB, PRKCB, SCNN1B, COG7, GGA2, DCTN5, UBFD1, PLK1, ERN2, PALB2, EARS2, NDUFAB1,
MCIDAS, RNF138P1, SLC38A9, MIR5687, DDX4, PLPP1, ESM1, DHX29, MTREX, CCNO, LOC100506985, NCMAP, CHP2, SRRM1, RCAN3AS, RCAN3, HSPB3, MIR4459, MIR449C, MIR449B, MIR449A, GPX8, C1orf159, SLC5A11, ARHGAP17,
MIR548W, CACNG3, LINC01342, MIR548AI, PLAG1, CROCC, MIR581, FST, ASB5, NDUFS4, FAXC, SPATA4, PRDM13, CCNC, TSTD3P, USP45, COQ3, PNISR, TNRC6A, LOC554206, ANKRD7, LSM8, B3GALT6, WDR17, C1QTNF12,
SDF4, TNFRSF4, SNX18, ISL1, LOC642366, PTPRK, AGPAT4, LAMA2, GPM6A, NEIL3, SPCS3, AGPAT4-IT1, TNFRSF18, TTLL10-AS1, TTLL10, PLG, MIR429, MIR200A, MIR200B, MIR588, MAP3K4, LOC400511, RBBP6, KIAA0408, MTCL3,
CTTNBP2, THEMIS, CFAP74, GABRD, CFTR, WNT2, ST7, ST7-AS2, ST7-OT3, TMEM240, SSU72, FNDC10, MIB2, MMP23B, CDK11B, ATAD3A, CDK11A, TMEM52, SLC35E2A, CALML6, VEGFC, RSPO3, ECHDC1, RNF146, MMP23A,
ATAD3C, ATAD3B, C6orf58, LOC100287592, SCNN1G, SLC35E2B, GLRA3, FRG2, LOC148413, MRPL20, AURKAIP1, CCNL2, MXRA8, VWA1, ANKRD65, TMEM278, NADK, GNB1, PARP8, UBE2J2, PRKCZ, DVL1, PADI3, INTS11, ACAP3,
PUSL1, ASZ1, ST7-AS1, ST7-OT4, DUX4L7, DUX4L6, DUX4L5, DUX4L4, DUX4L3, DUX4L2, DUX4L8, DUX4L1, FBXO8, TAS1R3, CPTP, SAP30, SCRG1, HMGB2, CEP44, GALNT7, CAPZA2, SCNN1D, MIR548T, LRBA, ADAM29,
MAP9, SLC7A11-AS1, SLC7A11, HAND2, DDX60, HPGD, MET, GALNTL6, MAB21L2, EMB, LOC100506107, CTSO, TDO2, RPS3A, SNORD73A, ASIC5, HAND2-AS1, LOC100506122, MIR4276, SH3D19, NPY2R, DDX60L, GUCY1A1, HSP90AA6P, LINC00499,
FRG1, AGA, LINC01160, ARHGAP18, TTC29, AADAT, FSTL5, NEK1, LOC100506085, LINC00290, FBXW7, PLRG1, CENPU, FGB, PRIMPOL, GUCY1B1, C4orf51, SH3RF1, PALLD, ANXA10, USP38, NOCT, ELF2, LINC01095, LSM6,
LOC345051, SLC10A7, POU4F2, FGA, SETD7, FGG, DCHS2, ACSL1, TLL1, CLCN3, MFAP3L, HPF1, PADI4, FAT1, MMAA, GRIA2, CASP3, SPOCK3, TMEM144, LOC646890, CBR4, MAML3, LOC340017, NR3C2, ZNF827,
INPP4B, GASK1B, TRAPPC11, PADI6, TRIML1, STOX2, RCC2, NDUFC1, MND1, NAA15, RAB33B, LOC339975, LRAT, MIR548G, LINC01098, TRIM2, SLED1, LINC01060, UQCRFS1, MIR3140, PDGFC, PRSS48, GLRB, LOC100506272, MGARP,
WWC2, PDLIM3, MGST2, TRIML2, RBM46, MMS22L, PRMT9, ANXA2P1, FHIP1A, MIR4453HG, MIR4453, ZFP42, TMEM154, MIR3139, ARHGAP10, GAB1, LOC731424, MIR2113, MST1P2, RNU1-3, FAM231A, AFG1L, CROCCP2, ARHGEF10L, F11-AS1,
ARFIP1, LOC100505784, TENM3, CIBAR1P2, WWC2-AS2, CCDC110, ESPNP, CFAP96, UFSP2, ANKRD37, LRP2BP, TMEM184C, FAM231B, NBPF1, LOC440570, HSP90AA4P, SNX3, ENPP6, GATB, MST1L, FAM231C, RNU1-4, SORBS2, MIR4799, HHIP,
HS3ST4, ANP32CP, DCTD, KLKB1, F11, MIR3675, MIR3945, SNX25, TIGD4, SPMIP2, IRF2, FNIP2, FHDC1, MIR3688-1, MIR3688-2, CLDN24, EDNRA, SMARCA5-AS1, SMARCA5, GUSBP5, CLDN22, MTNR1A, SEC63, RXFP1, CDC40,
NECAP2, MGC45800, CROCCP3, RNU1-1, WASF1, CFAP97, RWDD4, ETFDH, C4orf46, METTL24, FAM149A, TMEM131L, PPID, FLJ38576, CDKN2AIP, CPLANE2, FOXO3, POU3F2, FBXL4, GYPA, LOC391722, SFRP2, HHIP-AS1, DCLK2, SLC25A4,
LOC285423, RAPGEF2, RNU1-2, HELT, TLR3, FBXO42, CYP4V2, TBC1D32, MIR1305, SPATA21, SZRD1, LOC441167, NR2E1, SLC22A16, LOC389247, ING2, SCML4, DDO, GPR6, RNF175, TLR2, LOC728175, MIR3972, SOBP, ARMC2,
LOC284395, SESN1, CEP57L1, FAM184A, LINC01093, MIR4455, LOC100287632, AMD1, MCM9, LOC100506276, ASF1A, CCDC162P, CDK19, OSTM1-AS1, MIR548B, AK9, PDSS2, FYN, DDI2, SPEN-AS1, FIG4, PLEKHM2, ARHGEF19, SLC25A34, TMEM82,
SPEN, SLC60A2, LINC00222, NKAIN2, ZNF341, RPF2, CEP85L, OSTM1, GTF3C6, PPIL6, ZBTB24, CD164, MARCKS, MROCKI, SMPD2, TRAF3IP2-AS1, SLC16A10, REV3L, CHMP4B, HS3ST5, SNORA71E, SNORA60, SNHG11, SNORA71C, SNHG17,
SNORA71D, SNORA71B, SNORA71A, VGLL2, ROS1, BRD7P3, GSTM2P1, DCBLD1, ATG5, ZBTB17, UQCRHL, MTRES1, FBLIM1, VSTM2B, GOPC, NUS1, MICAL1, HSPB7, SRARP, RALY, EPHA2, PLN, FRK, HDAC2, MIR4755,
LINC02880, QRSL1, RWDD1, SLC35F1, AGMAT, LOC285762, COL10A1, AHCY, ASIP, NT5DC1, LOC100422737, MAN1A1, CRYBG1, FAM162B, BEND3, TPI1P3, PRDM1, CLCNKA, LOC729603, RTN4IP1, RSPH4A, ADAM3A, TRDN, SLC22A1, KPNA5,
ZUP1, TSPYL1, EIF2S2, GSS, GPRC6A, CALHM4, TRAPPC3L, MYH7B, MIR499A, MIR499B, TSPYL4, RFPL4B, ACSS2, GJA1, ULBP3, TRAF3IP2, PPP1R14C, CALHM5, CALHM6, DSE, MIR3144, MIR587, BPI, PCDHB1, RAET1L,
RAET1K, IGF2R, POU3F3, CENPW, ULBP2, LBP, PCDHB8, MIR548O2, VNN3P, RFX6, PCDHA7, PCDHA8, PCDHA6, PCDHB7, PCDHB6, PCDHA5, PCDHB17P, PCDHB5, PCDHA4, PCDHA9, KIAA1755, OPRM1, ULBP1, PCDHA3, PCDHB16,
PCDHB2, PCDHB3, PCDHB4, PCDHA2, PCDHA1, RAET1G, TBPL1, TCF21, PCDHB13, RAET1E-AS1, PCDHB18P, PCDHB19P, PCDHB14, PCDHB12, SMPDL3A, LOC643623, GLIS1, LRP11, MARCHF1, GGT7, PCDHGB8P, TFB1M, PCDHB9, PCDHB11, PCDHB10,
PCDHGA1, CCN6, TIAM2, PCDHGA2, DYNLT1, LINC01312, PCDHGA3, PCDHGB1, FAM131C, PCDHGA4, PCDHGB2, PCDHGA5, CLDN20, CLVS2, PCDHGB3, PCDHGA6, PCDHGA7, PCDHA10, RNF217-AS1, PCDHGB4, PCDHGA8, AIRN, PCDHAC2, IDO1, PCDHGB5,
PCDHGA9, PKIB, SAMD11, SLC22A2, RNF217, PCDHGB6, HDDC2, SERINC1, TMEM181, VNN1, HSF2, SLC22A3, FOXP2, PCDHGA10, IDO2, PCDHB15, GJB3, SAMD3, PCDHGB7, PCDHAC1, TAAR6, GJA4, DLGAP3, HEY2, PCDHGA11,
STX7, MAS1, NOC2L, PCDHA12, PCDHA11, PCDHA13, TRMT11, LOC100287934, LOC100132287, OR4F29, FAM87B, WASH7P, LOC100288069, MTND2P28, LOC100133331, LOC729737, OR4F16, OR4F5, DDX11L1, MIR1302-2, LOC100653296, FAM138A, LAMA4, MAP7, TUBE1,
FAM229B, TAAR9, NOX3, TCIM, PNLDC1, PLEKHN1, RAET1E, MRPL18, SLC2A12, LINC01010, PXMP4, TAAR1, NDC1, TAAR3P, TAAR2, YIPF1, LPAL2, TCP1, ACAT2, SNORA20, LOC100129518, SNORA29, SOD2, WTAP, MTFR2,
BCLAF1, LOC731605, TAAR5, STX11, ROCK1, FNDC1, KLHL17, SYNE1-AS1, PPIL4, DNAJC16, MIR3666, KATNA1, TAGAP, LATS1, PCMT1, RSPH3, TMEM242, TAF7, TAAR8, ZBTB2, LINC00115, PCDHGA12, SCAF8, TPD52L1, LOC653160,
FREM3, ZMYM1, TMEM35B, LOC100130417, SLC25A2, FABP7, L3MBTL3, ESR1, CD5, SLC6A9, MIR5584, NCOA7, FBXO5, MTRF1L, GINM1, HINT3, ALDH8A1, PEX7, GREB1L, VPS37C, NUP43, SMIM12, LINC01128, PCDHGC3, ZDHHC14,
TULP4, SLC35D3, RMND1, DIO1, TMEM109, TRPC4AP, SLC15A3, ZMYM6, MRPS9, MAP3K5, ZC3H12D, IPCEF1, PCDHGC4, MIR1202, PCDHGC5, TSLIG2, SYNE1, SLC1A7, PDE7B, IPO13, DCPH1, ARTN, NHEG1, IL20RA, HMGB3P1,
MYCT1, AHI1, HBS1L, FHL2, MDFIC, TMEM244, LINC02901, LOC100506473, TMEM132A, SYNJ2, PERM1, LPA, LOC284600, PRPF19, SYNJ2-IT1, MIR3662, MIR1273C, NCOA6, PIGU, MIR3692, CNKSR3, IFT25, ISG15, B4GALT2, CCDC24,
DPH2, ATP6V0B, TAB2, SUMO4, SNRPD1, ESCO1, ANKHD1, ANKHD1-EIF4EBP3, TGFBRAP1, AHI1-DT, KCTD16, LRRC42, ABHD3, ADAM2, FAM41C, TP53INP2, ZKSCAN2, VIP, PRPF38A, MIR320C1, ORC1, HES4, ZP1, AKAP12, TUT4,
RGS17, MIB1, MIR1-2, MIR133A1, SGK1, CCDC170, DMRTB1, CLCNKB, SERAC1, AQP8, CC2D1B, TMEM53, GPR45, AGRN, GTF2H5, UST, IL22RA2, LOC644135, DIAPH1, LOC285000, CD6, IFNGR1, MS4A15, FAF1, HIVEP2,
MYB, MS4A10, MIR548A2, ZFYVE9, EIF4EBP3, LOC100128176, MAP1LC3A, LOC100507406, DYNLRB1, PHACTR2, SF3B5, LDLRAD1, TMEM59, MIR4781, MS4A8, PLAGL1, HYMAI, ADAM18, CCDC86, PTGDR2, SRA1, GATA6-AS1, GATA6, VNN2, PODN,
ELAVL4, MS4A18, LOC100505658, HMGA1P7, SCP2, OLIG3, SLC25A3P1, ZC2HC1B, ZYG11B, GPX7, RBM22, LINC00301, HARS2, LTV1, HARS1, DND1, MIR3655, WDR55, NDUFA2, TMCO6, IK, MARF1, C8B, APBB3, SLC35A4,
USP24, ZMAT2, NDE1, CPT2, PCDH12, C8A, MAGOH, CD14, TTC39A, CZIB, MIR484, LOC100507564, KTI12, TXNDC12, BTF3L4, OSBPL9, ITCH, YIPF5, DMRTA2, ARMH1, MS4A12, DELE1, CDKN2C, SGCD, LRP8,
RNF223, VTRNA1-2, VTRNA1-3, VTRNA1-1, RNF220, ECHDC2, ADGRG6, PPP1R2B, DCTN4, ZYG11A, MS4A13, MIR644A, HBEGF, NRDC, HDAC3, LOC100506489, LOC153910, MYH11, SLC4A9, RAB3B, FBXO38, IGIP, MIR761, MS4A4A, MS4A1,
LOC100130964, MIR4421, LINC00596, SHISAL2A, COA7, ADAMTS2, MYOZ3, CIDEB, LTB4R2, LTB4R, NOP9, DHRS1, SPINK9, SPINK7, RNF11, GABRG2, LOC100652967, MIR1273F, MIR5095, MIR1273G, EPS15, BCL2L2, PPP1R3E, PABPN1, BCL2L2-PABPN1,
GRIA1, C1orf185, HOMEZ, PURA, PCSK9, IRF9, PRKN, LCMT1, LCMT1-AS2, CYSTM1, TGM1, GABRA1, LOC642426, OR11H12, GRM6, ADCY4, MALINC1, SPINK13, RABGGTA, MS4A7, ARHGAP26, MS4A14, FYB2, TMEM61, CABLES1,
RNU5D-1, RNU5F-1, MS4A5, REC8, SLC22A17, SMIM3, FITM1, EMC9, PSME2, PSME1, BSND, RNF31, DHRS4-AS1, DHRS4, RELL2, PLPP3, DCAF11, MS4A6E, CEP20, NRG2, NEDD8, NEDD8-MDP1, CHMP4A, TM9SF1, IPO4,
TSSK4, MDP1, GMPR2, TINF2, TIMD4, FAAH, PRKAA2, RNPC3, NSUN4, PFDN1, LOC729080, CARMIL3, LOC283887, ARHGAP26-AS1, RNF14, SLC35D4, HAVCR1, RIPK3, GABRB2, PCK2, LOC100507634, LOC100128908, C14orf119, SNORD46, SNORD55,
SNORD38A, SNORD38B, RPS8, KIF2C, NRL, FAM222A, FAM222A-AS1, HMHB1, LGALS12, GABRA6, PLAAT4, BEST4, UROD, HECTD3, CPNE6, MYH7, MIR208B, CMTM5, IL25, IRGM, DHRS4L1, EFS, HTR4, ZSWIM5, MIR320C2,
RIOK3, LOC100129138, MIR4422, EIF2B3, DHRS4L2, RNF212B, ZFHX2, RMC1, THTPA, AP1G2, PLK3, ACIN1, NR3C1, PPP2R2B, SPINK6, NPC1, JUN-DT, UQCRH, MYH6, JPH4, PTCH2, LRRC41, SLC22A6, DYNLT4, HAVCR2,
MIR208A, ZNF300, PLAAT5, HSD52, PSMB11, CDH24, C1orf87, GNPDA1, NUDT4, OMA1, CBLN3, PSD2, CYP2J2, SLC22A8, HOOK1, SLC22A24, KHNYN, PCDH1, UBE2N, KRT19P2, MIR492, HMGXB3, FGGY, BTBD19, PLAAT2,
FCHSD1, PSMB5, JUN, RAD54L, TACSTD2, SLC22A25, COL23A1, GARIN3, CEBPE, MED7, SLC7A8, SPINK5, AMY1C, AMY1B, SDR39U1, NFATC4, NUFIP2, C14orf93, CSF1R, NYNRIN, CRADD, RBM23, PRMT5-AS1, PRMT5, CLK4,
CABYR, DHRS2, JAKMIP2-AS1, MRPL42, METAP2, JAKMIP2, CNOT8, FAXDC2, OR6C3, RBM15, MIR378H, USP44, CORO6, PIK3R3, CRYBA1, SLC22A10, OR6C1, GEMIN5, CTAGE1, LURAP1, KLHL27, FAM114A2, SPINK14, ANKRD29, SPRY4,
NDFIP1, RBBP8, NGDN, LOC440600, NASP, LARP1, SLC16A4, TTC39C, TOE1, MUTYH, SOCS2, PGAM1P5, TCOF1, TIGD6, PDE6A, SOCS2-AS1, HPDL, IGANRP, MIR331, LOC643339, DPYSL3, MAST2, TESK2, ITK, MIR5197,
MRPL22, MFAP3, STXBP6, CCDC17, TAOK1, MIR4711, POMGNT1, TSPAN1, OR6C6, MAML1, LINC01144, ADRB2, MIR3685, MRNIP, AACSP1, MIR4741, ZNF354C, BBS10, OSBPL8, PRELID2, VEZT, MGAT4B, TMEM69, PPARGC1B, OR6C74,
SYNPO, MIR1294, NDST1, GPX3, RPS14, ZNF454, CD74, LAMTOR5, AKR1A1, MMACHC, PRDX1, CCDC163, REM2, LRP10, ARAP3, MIR4707, HAUS4, AJUBA, OTOGL, GPBP1L1, PPP2R2B-IT1, USP15, MYSM1, SPINK1, NOVA1,
TNIP1, ADAM5, OR6C75, OR6C65, CYFIP2, SSH2, GPR151, RPS15AP10, EBF1, FGF1, GALNT10, KIF4B, TP53I13, FNDC9, RBM27, SQSTM1, OSBPL1A, ZNF300P1, TGM2, CMA1, SEZ6, ZNF879, ABLIM3, LTC4S, MIR1229,
NIPAL4, NMUR2, SLC22A9, PI4KAP2, RIMBP3C, TMEM191C, MIR548AT, GZMB, SLC26A2, CTSG, GZMH, C5orf46, TBC1D9B, MIR5010, CAVIN1, STAT5A, GIT1, LOC644762, ANKRD13B, ZFP2, SCGB3A2, TCERG1, TTC1, ABHD15, SH3RF2,
SLC36A1, MYO18A, OR10A7, LAMA3, PIPOX, ADAM19, POU4F3, KCNA3, LARS1, TMCC3, OR6C76, MMP14, MIR4523, SAP30L-AS1, GLRA1, ATOX1, PLAC8L1, NEUROD4, STAT3, G3BP1, LOC100652758, ZMAT4, INKA2, INKA2-AS1, DDX20,
GRXCR2, PDGFRB, SOX30, C5orf52, LOC255187, MIR584, SH3TC2, HAND1, SAP30L, PWWP2A, HIC2, CSNK1A1, ZNF354B, ADRA1B, FAT2, ATP10B, TENM2, CDX1, ZNF354A, MIR4307, LOC100506257, EID3, RIMBP3B, STK32A, NAP1L1,
LOC100652897, KCNC4, OR9K2, MIR1303, MIR378A, CLINT1, PROK1, CAPS2, UTRN, RAP1A, CANX, AFAP1L1, GLIPR1L1, DORIP1, ARSI, LOC285629, CAMK2A, SLC36A2, SLC36A3, MIR5700, SNORD127, FANCM, FKBP3, PRPF39, TOGARAM1,
PHLDA1, CCDC69, LSM11, RPL10L, THG1L, OR10AD1, NSG2, LRIF1, SLC6A7, CBY3, KLHL28, MIS18BP1, GLIPR1L2, ITGA1, GM2A, ARHGEF37, SLC6A17, CD53, MON2, TBC1D3, LOC100510707, TBC1D3F, LGALS9, PELO, PRKD1,
MOCS2, SPATA31J1, LOC728755, SUPT16H, SNORD8, SNORD9, SENP1, LOC257396, PRMT6, KSR1, CHD8, CCDC184, CYMP, PFKM, ASB8, KCNA10, LOC440434, KCNA2, FABP6, SLIT3, STK10, LINC00645, CCNJL, MIR4734, MIR4726,
MLLT6, MIR3141, SYPL2, C5orf47, ATXN7L2, ANXA6, PSMA5, MUCL1, NUDCD2, CCNG1, SPARC, HMMR, LINC01465, MRPL45, CYB561D1, DENND2D, ATP6V0A1, PPM1H, CEPT1, POM121L8P, DRAM2, CARMN, MRPL52, MIR143, MIR145,
ITGA2, GNAI3, TIRAP, SNORA74B, SORT1, GRPEL2, ATP6V0E1, GPR61, UBTD2, AMIGO1, CPEB4, MIR103A1, MIR103B1, MIRLET7I, PANK3, MIR146A, MIR3142, MAT2B, STRIP1, LOC100132705, AHCYL1, GGT2P, UBL4B, SLC25A24, MIR4634,
RPL26L1, RPGRIP1, PCGF2, SLC7A7, ALX3, CISD3, MSX2, GPR179, HDAC7, ARHGAP23, BCRP2, MIR197, GNAT2, PCYOX1L, IL17B, AMPD2, GSTM4, RANBP17, PARP2, LRRC74B, RAB2B, VAV3-AS1, KRR1, GLIPR1, OR4K14,
CTB-174D11.1, DCPS, FBXW11, RARS1, FBLL1, NBPF4, LOC400768, SLC48A1, DAD1, NPM1, MIR3912, MYBPHL, SPDL1, CREBRF, P2RX6P, SRCIN1, RAPGEF3, LINC00641, EFCAB9, TMEM253, ZNF219, LOC728145, TLX3, FOXG1, LINC01551,
SPMAP1, GSTM2, PTTG1, GSEC, DOCK2, HNRNPC, SH3PXD2B, HRH2, MIR218-2, TOX4, CSF1, LINC00871, BNIP1, WWC1, ABHD4, NTNG1, SLC7A4, RNF130, ENDOU, LOC100268168, LOC100287808, PSMB3, MIR649, LRRC74BNL, MIR4727,
MIR340, THAP7, THAP7-AS1, MDGA2, P2RX6, LCP2, RMND5B, C5orf58, MIR585, MIR4522, WSB1, CWC25, COL2A1, RPPH1, NBPF6, LZTR1, HNRNPH1, SFXN1, NHP2, OXA1L, YWHAEP7, SLU7, ARHGEF40, EPOP, PIP4K2B,
FLJ16171, PSRC1, AMIGO2, EFCAB5, C1QTNF2, ERGIC1, GMCL2, MGAT1, SMIM23, FAF2, METTL3, SOCS7, EPS8L3, GSTM3, IL12B, STC2, TCEANC2, GSTM5, TEP1, CLTB, LOC285627, SNORA21, RPL23, ZBED8, RNASE7,
NKX2-5, RNF44, AIFM3, GSTM1, KCNIP1, LOC285626, CRKL, OR4K15, FLT4, LOC100128059, NOS2, LINC01366, ELAPOR1, RUFY1, CFAP276

Low copy number (44):
FAM225B RIMS3 PPIH YBX1 CLDN19 NAP1L3 GUCA2A GUCA2B SCMH1 BMP8A PPIEL MACF1 AKIRIN1 GJA9 MYCBP NDUFS5 RHBDL2 GJA9-MYCBP RRAGC CITED4 CTPS1 MIR30E NFYC SLFNL1 SMAP2
SLFNL1-AS1 MIR30C1 COL9A2 ZNF684 ZFP69B ZFP69 EXO5 NFYC-AS1 FAM133A MIR548M KCNQ4 THEMIS2 FOXJ3 EBNA1BP2 CFAP144 RIMKLA ZMYND12 CCDC30 PPCS
